GO term: small molecule binding
Species: Gallus gallus
Database: Gene Ontology annotations
Description: Binding to a small molecule, any low molecular weight, monomeric, non-encoded molecule.
Identifier: GO:0036094
Parent terms: is a binding
Child terms with annotated genes: acyl binding (1); selenium binding (5); oxygen binding (17); vitamin binding (104); ion binding (3478); organic acid binding (122); alcohol binding (53); hydroxyapatite binding (1); monosaccharide binding (39); quinone binding (11); quaternary ammonium group binding (29); metal cluster binding (50); carbon monoxide binding (1); nitric oxide binding (1); heterocyclic compound binding (1730); tetrahydrofolyl-poly(glutamate) polymer binding (1)
Aspect: molecular function
Further genes annotated only to more specific terms: 3607
Evidence codes: IBA biological aspect of ancestor; IEA electronic annotation; IPI physical interaction

Genes annotated directly (3):
- AFP (alpha fetoprotein): enables, IBA
- ALB (albumin): enables, IPI with CHEBI:230446 PMID:21147258; IBA
- TTR (transthyretin): enables, IPI with CHEBI:230446 PMID:21147258; IPI with CHEBI:553541 PMID:21147258

Genes annotated directly: enables, IEA (8):
- DCAF15 (DDB1 and CUL4 associated factor 15)
- EXFABP (extracellular fatty acid-binding protein)
- LCN15 (lipocalin 15)
- LOX (lysyl oxidase)
- OSBP (oxysterol binding protein)
- PTGDS (prostaglandin D2 synthase 21kDa (brain))
- SHMT1 (serine hydroxymethyltransferase 1)
- YARS (tyrosyl-tRNA synthetase)
